Organism: Homo sapiens
Source: Enrichr library DSigDB
Set type: genes related to a drug: targets, kinase assay hits, perturbation signatures and literature links
Resource: http://tanlab.ucdenver.edu/DSigDB/DSigDBv1.0/

Genes (251):
SLN TPSD1 CEACAM1 HMOX1 PTGS1 SLC17A5 GINS1 MUC5AC SETD2 VCAM1 NSD2 MAPK8 KRT10 CDK5 CDKN2A AR MOG FOXP3 SLC7A1 EFEMP2 APOBEC3G F9 GSTO1 CFB BTF3P11
FLT1 CXCL12 SENP8 POLD4 AGT ALPG CBL NKX2-1 ELF3 PALS2 SLC4A1 NCAM1 MPI PRNP LEP ERBB2 RUNX2 MMP13 CDH2 FEN1 MCL1 TJP1 MAP1LC3A IGFBP1 RGS16
PAX3 VDR ALPI PGR ASRGL1 CASP8 SLC25A20 CD44 INS PRSS2 CD7 RUNX1 SLC4A3 MLANA CASP6 CYP2C8 MMP3 ETFB L3MBTL1 KDR ENO1 BCL2L1 VCP VEGFA IRF6
NES CD4 RGS12 PSIP1 KRT5 MMP2 CEACAM3 MXD3 CASP9 RIN1 BCL2 STAT3 CBFB IL4 GFER MPO IL13 PRSS3 CD1A IL1B MMP24 ST3GAL4 KRT19 FN1 GJA1
MAPK1 CYP19A1 GFAP VWF TDP1 ITGB1 IL27 FGF13 LDHA NFE2L2 CSPG4 CDX2 RECQL AWAT2 ALPL PTPRC ROCK1 KRT18 PHF11 MSC EGF MITF TNFRSF8 HEBP1 TLR4
NGF IL10 CDK5R1 HPGD NGFR ACKR5 DLD HSD17B1 ASPA NCOA1 IFNG MMP1 HBB TENM1 SDC1 MLLT3 RHO CSF3 CYCS APP POLH ACOX2 CXXC1 ISYNA1 RGS7
ABL1 SLC6A8 RGS8 AQP5 CYREN PDXP CDT1 KDM4A OPTN ACHE STXBP1 TYRP1 EGFR PGD MYC ALB POLK BMP7 S100A1 GNAI1 CCN2 CD68 CASP3 NFKB2 LNPEP
GPX1 GNAO1 POLI ELSPBP1 ALOX15 PLXNA3 PCNA DNTT MAPT SMAD2 HSPA4 HERC2 HRAS DDR2 GAPDH TNFSF11 KDM4E CTDSP1 BMP2 MTR CD8A HSD17B10 RASGRF1 RPS19 CD34
PR@ WRN POTEF KRT8 NELFCD GCK PRMT1 TRAPPC9 ICAM1 TNF COX8C CKAP4 SERPINB2 KIT POLB PPARG RNASEH2A EDN1 KRT7 HBA1 PTK2B ALDH1A1 SOD1 LGALS2 AURKB
DES BDNF-AS SYP LCN1 ESR1 TRA TM7SF2 SMAD4 TP53 VIM NSG1 TAOK1 ACE BAZ2B PLK1 TLR2 IL5 PLAT MAPK3 MMP9 GCH1 ABCA1 DECR1 AKR1B1 IL6
CA3

Set: HEMATOXYLIN BOSS
